cell growth involved in cardiac muscle cell development (GO:0061049)
Homo sapiens, miEAA, GO Annotations indirect mature

microRNAs (72):
- hsa-let-7a-5p
- hsa-let-7b-5p
- hsa-let-7c-5p
- hsa-let-7d-5p
- hsa-let-7e-5p
- hsa-let-7f-5p
- hsa-let-7g-5p
- hsa-let-7i-5p
- hsa-miR-1226-3p
- hsa-miR-1247-3p
- hsa-miR-1250-3p
- hsa-miR-129-5p
- hsa-miR-133a-3p
- hsa-miR-139-3p
- hsa-miR-1470
- hsa-miR-153-5p
- hsa-miR-155-5p
- hsa-miR-16-5p
- hsa-miR-17-5p
- hsa-miR-1909-3p
- hsa-miR-193b-5p
- hsa-miR-205-3p
- hsa-miR-24-3p
- hsa-miR-3074-5p
- hsa-miR-3149
- hsa-miR-3150b-3p
- hsa-miR-3152-5p
- hsa-miR-3170
- hsa-miR-335-5p
- hsa-miR-3606-3p
- hsa-miR-3671
- hsa-miR-3690
- hsa-miR-372-5p
- hsa-miR-4254
- hsa-miR-4267
- hsa-miR-4284
- hsa-miR-4453
- hsa-miR-4458
- hsa-miR-4500
- hsa-miR-4538
- hsa-miR-4667-3p
- hsa-miR-4689
- hsa-miR-4710
- hsa-miR-4722-3p
- hsa-miR-4758-3p
- hsa-miR-4774-3p
- hsa-miR-4784
- hsa-miR-513a-3p
- hsa-miR-513c-3p
- hsa-miR-5572
- hsa-miR-607
- hsa-miR-6132
- hsa-miR-660-3p
- hsa-miR-6722-3p
- hsa-miR-6727-3p
- hsa-miR-6737-5p
- hsa-miR-6747-3p
- hsa-miR-6778-3p
- hsa-miR-6791-3p
- hsa-miR-6800-3p
- hsa-miR-6812-5p
- hsa-miR-6819-5p
- hsa-miR-6829-3p
- hsa-miR-6836-3p
- hsa-miR-6836-5p
- hsa-miR-6855-5p
- hsa-miR-6858-5p
- hsa-miR-6872-3p
- hsa-miR-6890-3p
- hsa-miR-7152-5p
- hsa-miR-8057
- hsa-miR-98-5p
